# cerebral cavernous malformation 1

Organism: Caenorhabditis elegans
Source: Alliance of Genome Resources disease annotations
Evidence codes: IEA electronic annotation

A cerebral cavernous malformation that has material basis in heterozygous mutation in the KRIT1 gene on chromosome 7q21.

Associated genes (1):
- kri-1 (FERM domain-containing protein): implicated via orthology, IEA based on KRIT1 (Hsa), krit1 (Dre)

Identifier: DOID:0080491
Synonyms: CCM1; cerebral cavernous malformations 1; KRIT1-RELATED CONDITION; KRIT1-RELATED DISORDERS
Parent terms: is a autosomal dominant disease; is a Familial Cerebral Cavernous Malformation
